# Auricular pit

Organism: Homo sapiens
Source: Human Phenotype Ontology gene annotations

Small indentation in the lower part of the ascending helix, concha, or in the crus helix.

Genes with this phenotype in their diseases (1):
- COLEC10 (collectin subfamily member 10): 3MC syndrome 3 (OMIM:248340, 1/7)

Identifier: HP:0030025
Parent terms: is a Abnormal pinna morphology
